TG(18:2(9Z,12Z)/22:4(7Z,10Z,13Z,16Z)/18:3(9Z,12Z,15Z))
Homo sapiens, Harmonizome dataset HMDB Metabolites of Enzymes

Link: http://www.hmdb.ca/metabolites/HMDB52719
Set type: metabolite
Association: protein-metabolite associations by manual literature curation
Measurement: association by literature curation

Genes (34):
- APOA1 (apolipoprotein A1)
- APOA4 (apolipoprotein A4)
- APOA5 (apolipoprotein A5)
- APOB (apolipoprotein B)
- APOC3 (apolipoprotein C3)
- APOE (apolipoprotein E)
- CD36 (CD36 molecule (CD36 blood group))
- CEL (carboxyl ester lipase)
- CES1 (carboxylesterase 1)
- CETP (cholesteryl ester transfer protein)
- CPT1A (carnitine palmitoyltransferase 1A)
- CPT1B (carnitine palmitoyltransferase 1B)
- CPT2 (carnitine palmitoyltransferase 2)
- DGAT1 (diacylglycerol O-acyltransferase 1)
- DGAT2 (diacylglycerol O-acyltransferase 2)
- LIPA (lipase A, lysosomal acid type)
- LIPC (lipase C, hepatic type)
- LIPE (lipase E, hormone sensitive type)
- LIPF (lipase F, gastric type)
- LIPG (lipase G, endothelial type)
- LPL (lipoprotein lipase)
- MGLL (monoglyceride lipase)
- MOGAT1 (monoacylglycerol O-acyltransferase 1)
- MOGAT2 (monoacylglycerol O-acyltransferase 2)
- MOGAT3 (monoacylglycerol O-acyltransferase 3)
- MTTP (microsomal triglyceride transfer protein)
- P4HB (prolyl 4-hydroxylase subunit beta)
- PLB1 (phospholipase B1)
- PNLIP (pancreatic lipase)
- PNLIPRP1 (pancreatic lipase related protein 1)
- PNLIPRP2 (pancreatic lipase related protein 2 (gene/pseudogene))
- PNPLA3 (patatin like domain 3, 1-acylglycerol-3-phosphate O-acyltransferase)
- PNPLA4 (patatin like domain 4, phospholipase and triacylglycerol lipase)
- SLC27A1 (solute carrier family 27 member 1)
